PMC3470785-NIHMS377161-supplement-14.pdf-67-SOX11 SOX11
Homo sapiens, Enrichr library Rummagene transcription factors

Study: PMC3470785
Set type: gene sets mined from supplementary tables of open-access papers
Resource: https://rummagene.com/

Genes (25):
- SLC67A1 (solute carrier family 67 member 1)
- VAMP5 (vesicle associated membrane protein 5)
- SRPX (sushi repeat containing protein X-linked)
- RASSF7 (Ras association domain family member 7)
- TNFRSF11B (TNF receptor superfamily member 11b)
- INHBA (inhibin subunit beta A)
- PLN (phospholamban)
- FGB (fibrinogen beta chain)
- CTNS (cystinosin, lysosomal cystine transporter)
- SLC10A3 (solute carrier family 10 member 3)
- SOX11 (SRY-box transcription factor 11)
- EMP2 (epithelial membrane protein 2)
- CDK5R1 (cyclin dependent kinase 5 regulatory subunit 1)
- PLK3 (polo like kinase 3)
- MX1 (MX dynamin like GTPase 1)
- ITGB4 (integrin subunit beta 4)
- SSPN (sarcospan)
- E2F1 (E2F transcription factor 1)
- DDX10 (DEAD-box helicase 10)
- GPC4 (glypican 4)
- RAMP1 (receptor activity modifying protein 1)
- MLLT3 (MLLT3 super elongation complex subunit)
- MX2 (MX dynamin like GTPase 2)
- RAB3A (RAB3A, member RAS oncogene family)
- PTPRCAP (protein tyrosine phosphatase receptor type C associated protein)
